# Glycosylceramide Metabolic Process (GO:0006677)

Organism: Homo sapiens
Source: Enrichr library GO Biological Process 2026
Set type: genes annotated to a Gene Ontology biological process
Resource: http://www.geneontology.org/

Genes (9):
B3GALT1, B3GALT2, B4GALT3, GAL3ST1, GBA3, GLA, LCT, ST6GALNAC3, ST6GALNAC6
